Organism: Dictyostelium discoideum
Source: Gene Ontology annotations
Aspect: molecular function
Evidence codes: IEA electronic annotation

Genes annotated directly (1):
- DDB_G0287711 (hypothetical protein): enables, IEA

GO term: L-2-aminoadipate:2-oxoglutarate transaminase activity
Catalysis of the reaction: L-2-aminoadipate + 2-oxoglutarate = 2-oxoadipate + L-glutamate.
Identifier: GO:0047536
Synonyms: 2-aminoadipate aminotransferase activity; 2-aminoadipate transaminase activity
Parent terms: is a transaminase activity
